# regulation of meiotic cell cycle

Organism: Nakaseomyces glabratus CBS 138
Source: Gene Ontology annotations
Aspect: biological process
Evidence codes: IEA electronic annotation; IEP expression pattern

Any process that modulates the rate or extent of progression through the meiotic cell cycle.

Genes annotated directly (3):
- CAGL0D01012g: acts upstream of or within, IEA
- HOG1 (mitogen-activated protein kinase HOG1): acts upstream of or within, IEA
- ZCF11: acts upstream of or within, IEP PMID:40175304

Further genes annotated to more specific terms (16):
CAGL0F00495g, CAGL0J07216g, RAD53, CAGL0D04620g, CAGL0H07667g, CAGL0C00473g, CAGL0J01089g, CAGL0C01903g, CAGL0H07535g, CAGL0C02453g, CAGL0I05390g, CAGL0D02244g, CAGL0E05720g, CAGL0I08899g, CAGL0I09504g, CAGL0I03498g

Identifier: GO:0051445
Synonyms: meiotic cell cycle modulation; meiotic cell cycle regulation; modulation of meiotic cell cycle progression; regulation of meiotic cell cycle progression; regulation of progression through meiotic cell cycle
Parent terms: is a regulation of cell cycle; is a regulation of reproductive process
Regulates: regulates meiotic cell cycle
Child terms with annotated genes: regulation of sexual sporulation (3); regulation of meiotic nuclear division (5); positive regulation of meiotic cell cycle (3); negative regulation of meiotic cell cycle (9); regulation of cell cycle switching, mitotic to meiotic cell cycle (3); regulation of initiation of premeiotic DNA replication (3)
